GO term: endocytosis involved in viral entry into host cell
Species: Gallus gallus
Database: Gene Ontology annotations
Description: Any endocytosis that is involved in the uptake of a virus into a host cell.
Identifier: GO:0075509
Synonyms: viral penetration via endocytosis followed by endosome disruption; virus endocytosis by host
Parent terms: is a symbiont entry into host cell
Child terms with annotated genes: receptor-mediated endocytosis of virus by host cell (5)
Aspect: biological process
Evidence codes: IBA biological aspect of ancestor; IEA electronic annotation

Genes annotated directly (2):
- CATSPER4 (cation channel sperm associated 4): involved in, IEA
- TPCN2 (two pore segment channel 2): involved in, IBA; IEA

Further genes annotated to more specific terms (4):
CAV1, PIKFYVE, EPS15, CAV2
